Transcription factor: ZNF44 (zinc finger protein 44)
Species: Homo sapiens
Database: ChEA3 tissue library, fibroblast
Content: genes co-expressed with the factor in samples of this tissue

Co-expressed genes (300):
RP11-124L9.2, ZNF602P, HMGB1P20, LILRA4, RP11-90H3.2, RP11-330M2.4, FOXP3, CHTOP, RP11-172F4.2, RP11-700P18.2, RFXAP, RPS19P3, RP11-552F3.12, TMEM156, GPATCH4, RP11-425L10.1, ROS1, GSTM5, FBXO40, CIAO3, AC104306.1, HMGB1P5, TMEM236, CKS1BP3, CTB-47B11.1,
RP11-65E22.2, WBP11P1, HMGN2P46, RPL5P22, CLCN2, PROM2, BAIAP3, TTF2, LRTM2, RPL5P29, HSP90AB2P, PPIAP29, RPL5P5, SUSD1, SNX31, HSFY1, TBC1D3I, CASP14, RPL7P11, CTC-559E9.6, PTMA, EEF1DP5, GPS2, DFFB, ITK,
ZNF589, RP11-643G16.4, ENPP3, ANAPC1P1, RP4-800G7.2, UBOX5, HOXA3, SPATA31C1, MORN3, RPS4XP5, SKINT1L, SEPTIN7P2, RAB13, IFT22, TMT1A, CENPW, AKR1D1, G2E3, SETDB2, LY75, FAM86JP, RHOXF2, PI4KAP2, ATF4P3, ZNF649,
CTD-2554C21.2, SLC24A5, HMGB1P11, WDR13, CCR6, EMC3-AS1, SEC61A2, MTND4P35, MYL6B, UBAP1L, RPL23P2, RAET1E, HMGN1P10, GABPB2, RP11-444E17.6, NUDT9, TMC2, FBXW12, RP11-364B6.2, FAR2P3, PSMC5, SPRYD4, TOMM40, RPP21, YLPM1,
TCEAL6, CHRNB1, CTD-2026D20.3, DLX3, PIK3CD, GSPT1, RP11-603J24.9, CTSLP2, APOBEC3A, DDT, RRAD, AC073065.3, NFATC3, TRPV3, RAB4B, DNAH3, SEPTIN7P7, METTL2B, CIBAR1P2, YBX1P1, MED30, RP11-331G2.6, ACSBG1, RP11-288H12.3, PI4KAP1,
COX19, WDR97, HYKK, N4BP1, RPL21P135, DIXDC1, LSM7, ZNF253, FAM197Y3, CBX3P9, FAM197Y7, PHOX2A, ZNF396, RCSD1, SNRPFP1, TMPRSS4, UBR7, ARSA, ZMYND10, B4GALT2, CFAP54, TMEM53, KLRG1, SRGAP3, ZNF875,
ASB16, SULT2A1, CTD-3088G3.8, VPS8, RP13-130D24.1, RPS7P11, RDH13, FAM221A, FFAR4, SLC13A4, PDCD7, YWHAQP5, ANKRD7, PRKAR2A, CHMP4C, LRP2BP, FRRS1L, VENTXP4, SIRPB2, ZC3H12B, AACS, DENND6B, NCLN, GINS3, CEP126,
NRF1, ARHGEF38, SIKE1, ITGB1BP1, RRN3P1, TTYH1, RP11-347C12.3, MACROD2, ATP6AP1L, VSIG1, GPR83, CFAP206, RNF121, YBX1P10, PDE6A, SNX15, TPCN2, LAMB4, POC1B, CCNB3P1, NAP1L6P, PTMAP5, ANP32B, IFT122, HAMP,
LRG1, CYP4F11, RP11-762H8.2, GFOD2, SCIMP, RAD51C, CCDC27, IFT57, MPP4, ZNF428, EXOSC6, NUGGC, ESYT3, ARL17B, LINC00674, DYNC2I1, RECQL, ZNF620, DNAAF6, FGFR1OP2, ATP5IF1, DNAH17, SLC44A3-AS1, RP11-346I3.2, RP11-390M11.1,
SMYD4, NLRC3, CRYZL1, CASP10, RPL17P50, CLN3, TYW3, ZNF696, SPOP, ISLR2, COQ6, ELAVL2, MTND4P30, PDE11A, COQ4, ATP6V0D2, CNTLN, MYCBPAP, KCNG4, STMND1, CMC2, MILR1, IZUMO1, SYT5, HSCB,
GBP6, NIBAN3, CYGB, ARMC10, HES2, SEC14L6, SLC26A8, PRORSD1P, EID2, CMB9-22P13.1, ZSCAN5A, DBF4B, MEFV, ZNF714, AC012454.4, UNC13D, RPS27A, OR7E94P, WDR83, SMIM10L1, SEMA6B, RAB3GAP2, AP005901.1, GAPDHP72, CTD-2192J16.17,
SYNPO2L, IKZF3, NDUFS5, SIGLEC14, DHFR2, FRA10AC1, HRK, TXNL4A, LILRA2, ZNF788P, TMEM40, IGSF6, SCN7A, STRC, TMEM231, TMEM169, BLOC1S5, PFN1P1, SLC52A1, RPS6KA5, GABARAP, COPS7B, PTCHD1, DHX35, ZNF461
